# Enlarged Brain Ventricles MP:0011380

Organism: Mus musculus
Source: Enrichr library MGI Mammalian Phenotype Level 4 2024
Set type: genes associated with a phenotype
Resource: http://www.informatics.jax.org/

Genes (66):
- Kidins220 (kinase D-interacting substrate 220)
- MORC2
- Tubb2b (tubulin, beta 2B class IIB)
- Ccdc39 (coiled-coil domain containing 39)
- Hydin (HYDIN, axonemal central pair apparatus protein)
- Ulk4 (unc-51-like kinase 4)
- Dennd1a (DENN domain containing 1A)
- Dscam (DS cell adhesion molecule)
- Ptpn20 (protein tyrosine phosphatase, non-receptor type 20)
- Ccno (cyclin O)
- Anp32b (acidic nuclear phosphoprotein 32 family member B)
- Tmco1 (transmembrane and coiled-coil domains 1)
- Strada (STE20-related kinase adaptor alpha)
- Pafah1b1 (platelet-activating factor acetylhydrolase, isoform 1b, subunit 1)
- Cfap70 (cilia and flagella associated protein 70)
- Luzp1 (leucine zipper protein 1)
- Chn1 (chimerin 1)
- Lztfl1 (leucine zipper transcription factor-like 1)
- Ift172 (intraflagellar transport 172)
- Clxn (calaxin)
- Marcksl1 (MARCKS-like 1)
- Prnp (prion protein)
- Smarcb1 (SWI/SNF related BAF chromatin remodeling complex subunit B1)
- Nr2e1 (nuclear receptor subfamily 2, group E, member 1)
- Wdr11 (WD repeat domain 11)
- Ak9 (adenylate kinase 9)
- Aga (aspartylglucosaminidase)
- Srgap3 (SLIT-ROBO Rho GTPase activating protein 3)
- Dnaaf5 (dynein, axonemal assembly factor 5)
- Scn8a (sodium channel, voltage-gated, type VIII, alpha)
- Thap1 (THAP domain containing, apoptosis associated protein 1)
- Mapk8ip3 (mitogen-activated protein kinase 8 interacting protein 3)
- Efhc1 (EF-hand domain (C-terminal) containing 1)
- Hoatz (HOATZ cilia and flagella associated protein)
- Basp1 (brain abundant, membrane attached signal protein 1)
- Nfib (nuclear factor I/B)
- Pros1 (protein S (alpha))
- Fgfrl1 (fibroblast growth factor receptor-like 1)
- Cep55 (centrosomal protein 55)
- Flvcr2 (feline leukemia virus subgroup C cellular receptor 2)
- Ube3b (ubiquitin protein ligase E3B)
- Rala (Ras like proto-oncogene A)
- Col4a1 (collagen, type IV, alpha 1)
- Cdk5rap2 (CDK5 regulatory subunit associated protein 2)
- Hfe (homeostatic iron regulator)
- Spag17 (sperm associated antigen 17)
- Itgb8 (integrin beta 8)
- Otc (ornithine transcarbamylase)
- Eml1 (echinoderm microtubule associated protein like 1)
- Atp6ap1 (ATPase, H+ transporting, lysosomal accessory protein 1)
- Dnaaf2 (dynein, axonemal assembly factor 2)
- Cfap206 (cilia and flagella associated protein 206)
- Vac14 (Vac14 homolog (S. cerevisiae))
- Rsph9 (radial spoke head 9 homolog (Chlamydomonas))
- Lpo (lactoperoxidase)
- Atf2 (activating transcription factor 2)
- Brd2 (bromodomain containing 2)
- TP53BP2
- Plxnb2 (plexin B2)
- Gldc (glycine decarboxylase)
- Col18a1 (collagen, type XVIII, alpha 1)
- Rps7 (ribosomal protein S7)
- Pcnt (pericentrin (kendrin))
- Kif2a (kinesin family member 2A)
- Patz1 (POZ (BTB) and AT hook containing zinc finger 1)
- L1cam (L1 cell adhesion molecule)
